Gene list: TRPM6
Species: Homo sapiens
Database: Harmonizome dataset PhosphoSitePlus Substrates of Kinases
Description: transient receptor potential cation channel, subfamily M, member 6. This gene is predominantly expressed in the kidney and colon, and encodes a protein containing an ion channel domain and a protein kinase domain. It is crucial for magnesium homeostasis, and plays an essential role in epithelial magnesium transport and in the active magnesium absorption in the gut and kidney. Mutations in this gene are associated with hypomagnesemia with secondary hypocalcemia. Alternatively spliced transcript variants encoding different isoforms have been noted for this gene. [provided by RefSeq, Apr 2010] (NCBI Entrez Gene Database, 140803)
Link: http://www.ncbi.nlm.nih.gov/gene/140803
Set type: kinase
Association: substrate-kinase associations from low-throughput or high-throughput phosphoproteomics data
Measurement: association by data aggregation

Genes (1):
- TRPM6 (transient receptor potential cation channel subfamily M member 6)
